positive regulation of MAPK cascade (GO:0043410)
Homo sapiens, miEAA, GO Annotations indirect mature

microRNAs (1357):
hsa-let-7a-2-3p, hsa-let-7a-5p, hsa-let-7b-5p, hsa-let-7c-5p, hsa-let-7d-5p, hsa-let-7e-5p, hsa-let-7f-5p, hsa-let-7g-3p, hsa-let-7g-5p, hsa-let-7i-5p, hsa-miR-1-3p, hsa-miR-100-5p, hsa-miR-101-3p, hsa-miR-103a-2-5p, hsa-miR-103a-3p, hsa-miR-106a-3p, hsa-miR-106a-5p, hsa-miR-106b-3p, hsa-miR-106b-5p, hsa-miR-107, hsa-miR-10a-3p, hsa-miR-10a-5p, hsa-miR-10b-3p, hsa-miR-10b-5p, hsa-miR-1179,
hsa-miR-1180-3p, hsa-miR-1181, hsa-miR-1182, hsa-miR-1183, hsa-miR-1184, hsa-miR-1185-1-3p, hsa-miR-1185-2-3p, hsa-miR-1193, hsa-miR-1199-3p, hsa-miR-1200, hsa-miR-1202, hsa-miR-1206, hsa-miR-1207-5p, hsa-miR-122-3p, hsa-miR-122-5p, hsa-miR-1224-3p, hsa-miR-1225-3p, hsa-miR-1225-5p, hsa-miR-1226-3p, hsa-miR-1229-3p, hsa-miR-1229-5p, hsa-miR-122b-5p, hsa-miR-1233-3p, hsa-miR-1236-3p, hsa-miR-1237-3p,
hsa-miR-1238-3p, hsa-miR-124-3p, hsa-miR-1245a, hsa-miR-1247-3p, hsa-miR-1247-5p, hsa-miR-1248, hsa-miR-1249-3p, hsa-miR-1249-5p, hsa-miR-1250-3p, hsa-miR-1251-5p, hsa-miR-1252-3p, hsa-miR-1252-5p, hsa-miR-1253, hsa-miR-125a-3p, hsa-miR-125a-5p, hsa-miR-125b-1-3p, hsa-miR-125b-2-3p, hsa-miR-125b-5p, hsa-miR-126-3p, hsa-miR-1260b, hsa-miR-1262, hsa-miR-1265, hsa-miR-1268a, hsa-miR-1268b, hsa-miR-127-5p,
hsa-miR-1271-5p, hsa-miR-1273h-5p, hsa-miR-1275, hsa-miR-1276, hsa-miR-1277-5p, hsa-miR-128-3p, hsa-miR-1281, hsa-miR-1283, hsa-miR-1284, hsa-miR-1285-3p, hsa-miR-1286, hsa-miR-1288-5p, hsa-miR-129-5p, hsa-miR-1293, hsa-miR-1294, hsa-miR-1296-3p, hsa-miR-1296-5p, hsa-miR-1303, hsa-miR-1304-3p, hsa-miR-1304-5p, hsa-miR-1305, hsa-miR-1307-3p, hsa-miR-130a-3p, hsa-miR-130b-3p, hsa-miR-130b-5p,
hsa-miR-132-3p, hsa-miR-1321, hsa-miR-133a-3p, hsa-miR-133b, hsa-miR-134-5p, hsa-miR-1343-3p, hsa-miR-1343-5p, hsa-miR-135a-5p, hsa-miR-135b-5p, hsa-miR-136-3p, hsa-miR-136-5p, hsa-miR-137-3p, hsa-miR-138-5p, hsa-miR-139-5p, hsa-miR-140-3p, hsa-miR-140-5p, hsa-miR-141-3p, hsa-miR-141-5p, hsa-miR-142-3p, hsa-miR-143-3p, hsa-miR-143-5p, hsa-miR-144-3p, hsa-miR-144-5p, hsa-miR-145-3p, hsa-miR-145-5p,
hsa-miR-1468-3p, hsa-miR-146a-3p, hsa-miR-146a-5p, hsa-miR-146b-3p, hsa-miR-146b-5p, hsa-miR-148a-3p, hsa-miR-148a-5p, hsa-miR-148b-3p, hsa-miR-149-3p, hsa-miR-149-5p, hsa-miR-150-3p, hsa-miR-150-5p, hsa-miR-151a-5p, hsa-miR-151b, hsa-miR-152-3p, hsa-miR-152-5p, hsa-miR-153-3p, hsa-miR-153-5p, hsa-miR-155-3p, hsa-miR-155-5p, hsa-miR-15a-5p, hsa-miR-15b-3p, hsa-miR-15b-5p, hsa-miR-16-1-3p, hsa-miR-16-5p,
hsa-miR-17-3p, hsa-miR-17-5p, hsa-miR-181a-5p, hsa-miR-181b-2-3p, hsa-miR-181b-3p, hsa-miR-181b-5p, hsa-miR-181c-3p, hsa-miR-181c-5p, hsa-miR-181d-5p, hsa-miR-182-5p, hsa-miR-1827, hsa-miR-183-5p, hsa-miR-184, hsa-miR-185-3p, hsa-miR-185-5p, hsa-miR-186-3p, hsa-miR-186-5p, hsa-miR-187-3p, hsa-miR-18a-3p, hsa-miR-18a-5p, hsa-miR-18b-5p, hsa-miR-1908-3p, hsa-miR-1909-3p, hsa-miR-190a-3p, hsa-miR-190a-5p,
hsa-miR-190b-5p, hsa-miR-191-3p, hsa-miR-1910-3p, hsa-miR-1911-3p, hsa-miR-1913, hsa-miR-1914-3p, hsa-miR-1915-3p, hsa-miR-1915-5p, hsa-miR-192-5p, hsa-miR-193a-3p, hsa-miR-193a-5p, hsa-miR-193b-3p, hsa-miR-193b-5p, hsa-miR-194-5p, hsa-miR-195-3p, hsa-miR-195-5p, hsa-miR-196a-3p, hsa-miR-196a-5p, hsa-miR-196b-5p, hsa-miR-197-3p, hsa-miR-197-5p, hsa-miR-1972, hsa-miR-1976, hsa-miR-198, hsa-miR-199a-3p,
hsa-miR-199a-5p, hsa-miR-199b-3p, hsa-miR-199b-5p, hsa-miR-19a-3p, hsa-miR-19b-1-5p, hsa-miR-19b-3p, hsa-miR-200a-3p, hsa-miR-200b-3p, hsa-miR-200c-3p, hsa-miR-202-3p, hsa-miR-202-5p, hsa-miR-203a-3p, hsa-miR-203a-5p, hsa-miR-204-3p, hsa-miR-204-5p, hsa-miR-205-3p, hsa-miR-205-5p, hsa-miR-206, hsa-miR-208a-3p, hsa-miR-208a-5p, hsa-miR-208b-3p, hsa-miR-208b-5p, hsa-miR-20a-5p, hsa-miR-20b-5p, hsa-miR-21-5p,
hsa-miR-211-3p, hsa-miR-211-5p, hsa-miR-2115-5p, hsa-miR-2116-5p, hsa-miR-2117, hsa-miR-212-5p, hsa-miR-214-3p, hsa-miR-214-5p, hsa-miR-215-5p, hsa-miR-216a-3p, hsa-miR-216a-5p, hsa-miR-216b-3p, hsa-miR-216b-5p, hsa-miR-217-5p, hsa-miR-218-5p, hsa-miR-219a-1-3p, hsa-miR-22-3p, hsa-miR-22-5p, hsa-miR-221-3p, hsa-miR-222-3p, hsa-miR-222-5p, hsa-miR-223-3p, hsa-miR-223-5p, hsa-miR-224-3p, hsa-miR-224-5p,
hsa-miR-2276-3p, hsa-miR-2276-5p, hsa-miR-2278, hsa-miR-2355-5p, hsa-miR-23a-3p, hsa-miR-23b-3p, hsa-miR-24-1-5p, hsa-miR-24-2-5p, hsa-miR-24-3p, hsa-miR-2467-3p, hsa-miR-2467-5p, hsa-miR-25-3p, hsa-miR-25-5p, hsa-miR-2681-3p, hsa-miR-2681-5p, hsa-miR-2682-5p, hsa-miR-26a-5p, hsa-miR-26b-3p, hsa-miR-26b-5p, hsa-miR-27a-3p, hsa-miR-27a-5p, hsa-miR-27b-3p, hsa-miR-27b-5p, hsa-miR-28-5p, hsa-miR-296-3p,
hsa-miR-296-5p, hsa-miR-297, hsa-miR-298, hsa-miR-299-3p, hsa-miR-29a-3p, hsa-miR-29a-5p, hsa-miR-29b-3p, hsa-miR-300, hsa-miR-301a-5p, hsa-miR-301b-5p, hsa-miR-302a-3p, hsa-miR-302a-5p, hsa-miR-302b-3p, hsa-miR-302b-5p, hsa-miR-302c-3p, hsa-miR-302d-3p, hsa-miR-302d-5p, hsa-miR-302e, hsa-miR-3065-5p, hsa-miR-3074-3p, hsa-miR-3074-5p, hsa-miR-30a-3p, hsa-miR-30a-5p, hsa-miR-30b-3p, hsa-miR-30b-5p,
hsa-miR-30c-1-3p, hsa-miR-30c-2-3p, hsa-miR-30c-5p, hsa-miR-30d-3p, hsa-miR-30d-5p, hsa-miR-30e-3p, hsa-miR-30e-5p, hsa-miR-31-3p, hsa-miR-31-5p, hsa-miR-3116, hsa-miR-3120-5p, hsa-miR-3122, hsa-miR-3124-3p, hsa-miR-3125, hsa-miR-3126-5p, hsa-miR-3127-3p, hsa-miR-3127-5p, hsa-miR-3129-5p, hsa-miR-3132, hsa-miR-3134, hsa-miR-3139, hsa-miR-3140-3p, hsa-miR-3144-5p, hsa-miR-3148, hsa-miR-3149,
hsa-miR-3150a-3p, hsa-miR-3150b-3p, hsa-miR-3152-3p, hsa-miR-3153, hsa-miR-3156-3p, hsa-miR-3156-5p, hsa-miR-3158-3p, hsa-miR-3160-3p, hsa-miR-3161, hsa-miR-3162-3p, hsa-miR-3163, hsa-miR-3170, hsa-miR-3173-3p, hsa-miR-3174, hsa-miR-3175, hsa-miR-3177-5p, hsa-miR-3179, hsa-miR-3180-5p, hsa-miR-3183, hsa-miR-3184-5p, hsa-miR-3187-3p, hsa-miR-3187-5p, hsa-miR-3188, hsa-miR-3191-3p, hsa-miR-3191-5p,
hsa-miR-3192-5p, hsa-miR-3194-3p, hsa-miR-3194-5p, hsa-miR-3197, hsa-miR-3198, hsa-miR-3199, hsa-miR-32-5p, hsa-miR-3200-3p, hsa-miR-3200-5p, hsa-miR-3202, hsa-miR-320a-3p, hsa-miR-320b, hsa-miR-320c, hsa-miR-320d, hsa-miR-320e, hsa-miR-323a-5p, hsa-miR-323b-5p, hsa-miR-324-3p, hsa-miR-324-5p, hsa-miR-326, hsa-miR-328-3p, hsa-miR-328-5p, hsa-miR-329-3p, hsa-miR-329-5p, hsa-miR-330-5p,
hsa-miR-331-3p, hsa-miR-335-3p, hsa-miR-335-5p, hsa-miR-338-3p, hsa-miR-338-5p, hsa-miR-339-3p, hsa-miR-33a-3p, hsa-miR-33b-3p, hsa-miR-340-5p, hsa-miR-342-3p, hsa-miR-342-5p, hsa-miR-345-3p, hsa-miR-346, hsa-miR-34a-3p, hsa-miR-34a-5p, hsa-miR-34b-3p, hsa-miR-34b-5p, hsa-miR-34c-5p, hsa-miR-3529-3p, hsa-miR-3529-5p, hsa-miR-3606-3p, hsa-miR-3609, hsa-miR-361-3p, hsa-miR-3611, hsa-miR-3612,
hsa-miR-3613-3p, hsa-miR-3614-5p, hsa-miR-3617-3p, hsa-miR-3619-5p, hsa-miR-362-3p, hsa-miR-3622a-3p, hsa-miR-3622b-5p, hsa-miR-363-3p, hsa-miR-363-5p, hsa-miR-3646, hsa-miR-3655, hsa-miR-3658, hsa-miR-3659, hsa-miR-365a-3p, hsa-miR-365a-5p, hsa-miR-365b-3p, hsa-miR-365b-5p, hsa-miR-3662, hsa-miR-3663-5p, hsa-miR-3664-3p, hsa-miR-3665, hsa-miR-3667-3p, hsa-miR-367-3p, hsa-miR-3671, hsa-miR-3674,
hsa-miR-3677-5p, hsa-miR-3679-3p, hsa-miR-3680-3p, hsa-miR-3681-3p, hsa-miR-3682-5p, hsa-miR-3686, hsa-miR-3688-3p, hsa-miR-3688-5p, hsa-miR-3689a-3p, hsa-miR-3689a-5p, hsa-miR-3689b-3p, hsa-miR-3689b-5p, hsa-miR-3689c, hsa-miR-3689d, hsa-miR-3689e, hsa-miR-3689f, hsa-miR-3690, hsa-miR-3691-3p, hsa-miR-3692-3p, hsa-miR-370-3p, hsa-miR-3714, hsa-miR-371a-3p, hsa-miR-371a-5p, hsa-miR-371b-3p, hsa-miR-371b-5p,
hsa-miR-372-3p, hsa-miR-373-3p, hsa-miR-373-5p, hsa-miR-374c-3p, hsa-miR-375-3p, hsa-miR-376a-2-5p, hsa-miR-376a-3p, hsa-miR-376a-5p, hsa-miR-376b-3p, hsa-miR-376c-3p, hsa-miR-377-3p, hsa-miR-377-5p, hsa-miR-378a-3p, hsa-miR-378a-5p, hsa-miR-378g, hsa-miR-378j, hsa-miR-379-3p, hsa-miR-379-5p, hsa-miR-380-3p, hsa-miR-383-3p, hsa-miR-383-5p, hsa-miR-3907, hsa-miR-3908, hsa-miR-3910, hsa-miR-3913-5p,
hsa-miR-3914, hsa-miR-3916, hsa-miR-3918, hsa-miR-3919, hsa-miR-3920, hsa-miR-3921, hsa-miR-3922-5p, hsa-miR-3924, hsa-miR-3927-3p, hsa-miR-3928-3p, hsa-miR-3928-5p, hsa-miR-3929, hsa-miR-3935, hsa-miR-3937, hsa-miR-3941, hsa-miR-3975, hsa-miR-3977, hsa-miR-3978, hsa-miR-410-3p, hsa-miR-411-3p, hsa-miR-412-3p, hsa-miR-421, hsa-miR-423-5p, hsa-miR-424-5p, hsa-miR-425-3p,
hsa-miR-425-5p, hsa-miR-4251, hsa-miR-4252, hsa-miR-4254, hsa-miR-4256, hsa-miR-4257, hsa-miR-4258, hsa-miR-4260, hsa-miR-4263, hsa-miR-4264, hsa-miR-4265, hsa-miR-4266, hsa-miR-4269, hsa-miR-4270, hsa-miR-4273, hsa-miR-4275, hsa-miR-4277, hsa-miR-4279, hsa-miR-4280, hsa-miR-4282, hsa-miR-4284, hsa-miR-4286, hsa-miR-429, hsa-miR-4291, hsa-miR-4292,
hsa-miR-4296, hsa-miR-4299, hsa-miR-4301, hsa-miR-4305, hsa-miR-4306, hsa-miR-4307, hsa-miR-4308, hsa-miR-4309, hsa-miR-4310, hsa-miR-4314, hsa-miR-4315, hsa-miR-4319, hsa-miR-432-3p, hsa-miR-432-5p, hsa-miR-4322, hsa-miR-4323, hsa-miR-4324, hsa-miR-4326, hsa-miR-4329, hsa-miR-4330, hsa-miR-4418, hsa-miR-4420, hsa-miR-4421, hsa-miR-4423-3p, hsa-miR-4424,
hsa-miR-4427, hsa-miR-4428, hsa-miR-4429, hsa-miR-4433a-3p, hsa-miR-4433a-5p, hsa-miR-4433b-3p, hsa-miR-4433b-5p, hsa-miR-4435, hsa-miR-4436a, hsa-miR-4436b-3p, hsa-miR-4438, hsa-miR-4441, hsa-miR-4446-3p, hsa-miR-4446-5p, hsa-miR-4451, hsa-miR-4452, hsa-miR-4453, hsa-miR-4454, hsa-miR-4455, hsa-miR-4456, hsa-miR-4458, hsa-miR-4460, hsa-miR-4463, hsa-miR-4464, hsa-miR-4466,
hsa-miR-4467, hsa-miR-4468, hsa-miR-4470, hsa-miR-4471, hsa-miR-4473, hsa-miR-4476, hsa-miR-4478, hsa-miR-448, hsa-miR-4480, hsa-miR-4481, hsa-miR-4483, hsa-miR-4485-3p, hsa-miR-4485-5p, hsa-miR-4486, hsa-miR-4487, hsa-miR-4490, hsa-miR-4492, hsa-miR-4493, hsa-miR-4495, hsa-miR-4496, hsa-miR-4498, hsa-miR-449a, hsa-miR-449b-3p, hsa-miR-449b-5p, hsa-miR-449c-5p,
hsa-miR-4500, hsa-miR-4504, hsa-miR-4505, hsa-miR-4506, hsa-miR-4508, hsa-miR-4509, hsa-miR-450a-1-3p, hsa-miR-450a-2-3p, hsa-miR-450b-3p, hsa-miR-450b-5p, hsa-miR-4510, hsa-miR-4511, hsa-miR-451a, hsa-miR-451b, hsa-miR-452-3p, hsa-miR-452-5p, hsa-miR-4521, hsa-miR-4524a-5p, hsa-miR-4524b-3p, hsa-miR-4524b-5p, hsa-miR-4525, hsa-miR-4529-5p, hsa-miR-4530, hsa-miR-4533, hsa-miR-4534,
hsa-miR-4535, hsa-miR-4538, hsa-miR-4539, hsa-miR-455-3p, hsa-miR-4632-3p, hsa-miR-4632-5p, hsa-miR-4635, hsa-miR-4638-5p, hsa-miR-4639-3p, hsa-miR-4640-5p, hsa-miR-4641, hsa-miR-4643, hsa-miR-4644, hsa-miR-4645-5p, hsa-miR-4646-5p, hsa-miR-4649-3p, hsa-miR-4650-5p, hsa-miR-4651, hsa-miR-4652-3p, hsa-miR-4652-5p, hsa-miR-4653-3p, hsa-miR-4653-5p, hsa-miR-4655-5p, hsa-miR-4656, hsa-miR-4659a-3p,
hsa-miR-4659b-3p, hsa-miR-466, hsa-miR-4660, hsa-miR-4662a-3p, hsa-miR-4662a-5p, hsa-miR-4664-5p, hsa-miR-4665-5p, hsa-miR-4667-5p, hsa-miR-4668-5p, hsa-miR-4670-3p, hsa-miR-4671-3p, hsa-miR-4672, hsa-miR-4673, hsa-miR-4676-5p, hsa-miR-4677-5p, hsa-miR-4680-3p, hsa-miR-4682, hsa-miR-4684-5p, hsa-miR-4688, hsa-miR-4691-5p, hsa-miR-4695-5p, hsa-miR-4698, hsa-miR-4699-3p, hsa-miR-4700-5p, hsa-miR-4701-3p,
hsa-miR-4701-5p, hsa-miR-4703-3p, hsa-miR-4704-3p, hsa-miR-4705, hsa-miR-4706, hsa-miR-4707-3p, hsa-miR-4707-5p, hsa-miR-4708-3p, hsa-miR-4710, hsa-miR-4711-3p, hsa-miR-4712-3p, hsa-miR-4713-3p, hsa-miR-4715-3p, hsa-miR-4716-3p, hsa-miR-4717-3p, hsa-miR-4722-3p, hsa-miR-4722-5p, hsa-miR-4723-3p, hsa-miR-4723-5p, hsa-miR-4726-3p, hsa-miR-4726-5p, hsa-miR-4727-3p, hsa-miR-4727-5p, hsa-miR-4728-3p, hsa-miR-4728-5p,
hsa-miR-4729, hsa-miR-4730, hsa-miR-4731-5p, hsa-miR-4732-3p, hsa-miR-4732-5p, hsa-miR-4733-3p, hsa-miR-4738-3p, hsa-miR-4739, hsa-miR-4740-3p, hsa-miR-4742-5p, hsa-miR-4743-3p, hsa-miR-4744, hsa-miR-4745-5p, hsa-miR-4746-3p, hsa-miR-4747-5p, hsa-miR-4748, hsa-miR-4749-5p, hsa-miR-4750-3p, hsa-miR-4753-3p, hsa-miR-4753-5p, hsa-miR-4755-3p, hsa-miR-4755-5p, hsa-miR-4756-5p, hsa-miR-4757-5p, hsa-miR-4762-5p,
hsa-miR-4763-3p, hsa-miR-4764-5p, hsa-miR-4768-3p, hsa-miR-4768-5p, hsa-miR-4769-3p, hsa-miR-4770, hsa-miR-4772-3p, hsa-miR-4774-5p, hsa-miR-4775, hsa-miR-4778-3p, hsa-miR-4779, hsa-miR-4782-5p, hsa-miR-4784, hsa-miR-4786-3p, hsa-miR-4789-3p, hsa-miR-4789-5p, hsa-miR-4790-3p, hsa-miR-4790-5p, hsa-miR-4793-3p, hsa-miR-4793-5p, hsa-miR-4796-3p, hsa-miR-4797-3p, hsa-miR-4798-5p, hsa-miR-4799-5p, hsa-miR-4800-5p,
hsa-miR-4802-3p, hsa-miR-483-3p, hsa-miR-484, hsa-miR-485-5p, hsa-miR-486-3p, hsa-miR-486-5p, hsa-miR-488-3p, hsa-miR-488-5p, hsa-miR-490-3p, hsa-miR-490-5p, hsa-miR-492, hsa-miR-494-3p, hsa-miR-495-3p, hsa-miR-495-5p, hsa-miR-497-5p, hsa-miR-498-5p, hsa-miR-499a-5p, hsa-miR-5000-3p, hsa-miR-5000-5p, hsa-miR-5001-3p, hsa-miR-5001-5p, hsa-miR-5003-3p, hsa-miR-5003-5p, hsa-miR-5006-3p, hsa-miR-5007-3p,
hsa-miR-5007-5p, hsa-miR-5010-5p, hsa-miR-5011-3p, hsa-miR-5011-5p, hsa-miR-502-5p, hsa-miR-503-5p, hsa-miR-504-3p, hsa-miR-504-5p, hsa-miR-505-3p, hsa-miR-505-5p, hsa-miR-506-3p, hsa-miR-506-5p, hsa-miR-507, hsa-miR-508-5p, hsa-miR-5089-5p, hsa-miR-509-3-5p, hsa-miR-509-5p, hsa-miR-5090, hsa-miR-5093, hsa-miR-510-3p, hsa-miR-510-5p, hsa-miR-5100, hsa-miR-511-3p, hsa-miR-511-5p, hsa-miR-512-3p,
hsa-miR-512-5p, hsa-miR-513a-3p, hsa-miR-513c-3p, hsa-miR-514a-3p, hsa-miR-514b-3p, hsa-miR-515-3p, hsa-miR-515-5p, hsa-miR-516a-3p, hsa-miR-516b-3p, hsa-miR-517-5p, hsa-miR-5186, hsa-miR-5187-3p, hsa-miR-5189-3p, hsa-miR-5189-5p, hsa-miR-518a-5p, hsa-miR-518c-5p, hsa-miR-5192, hsa-miR-5193, hsa-miR-5194, hsa-miR-5196-3p, hsa-miR-5196-5p, hsa-miR-5197-3p, hsa-miR-5197-5p, hsa-miR-519a-3p, hsa-miR-519b-3p,
hsa-miR-519c-3p, hsa-miR-519d-3p, hsa-miR-519d-5p, hsa-miR-519e-3p, hsa-miR-519e-5p, hsa-miR-520a-3p, hsa-miR-520a-5p, hsa-miR-520b-3p, hsa-miR-520c-3p, hsa-miR-520d-3p, hsa-miR-520e-3p, hsa-miR-520f-5p, hsa-miR-520g-3p, hsa-miR-520h, hsa-miR-521, hsa-miR-522-3p, hsa-miR-525-5p, hsa-miR-526b-3p, hsa-miR-527, hsa-miR-532-3p, hsa-miR-539-5p, hsa-miR-541-3p, hsa-miR-542-3p, hsa-miR-542-5p, hsa-miR-544a,
hsa-miR-544b, hsa-miR-545-3p, hsa-miR-548a-3p, hsa-miR-548a-5p, hsa-miR-548aa, hsa-miR-548ab, hsa-miR-548ac, hsa-miR-548ad-5p, hsa-miR-548ae-3p, hsa-miR-548ae-5p, hsa-miR-548ah-3p, hsa-miR-548ah-5p, hsa-miR-548aj-3p, hsa-miR-548aj-5p, hsa-miR-548ak, hsa-miR-548am-3p, hsa-miR-548am-5p, hsa-miR-548ao-5p, hsa-miR-548ap-3p, hsa-miR-548ap-5p, hsa-miR-548aq-3p, hsa-miR-548aq-5p, hsa-miR-548ar-3p, hsa-miR-548ar-5p, hsa-miR-548as-3p,
hsa-miR-548as-5p, hsa-miR-548at-3p, hsa-miR-548at-5p, hsa-miR-548au-3p, hsa-miR-548au-5p, hsa-miR-548av-3p, hsa-miR-548aw, hsa-miR-548ax, hsa-miR-548ay-3p, hsa-miR-548ay-5p, hsa-miR-548az-3p, hsa-miR-548az-5p, hsa-miR-548b-5p, hsa-miR-548bb-3p, hsa-miR-548bb-5p, hsa-miR-548c-3p, hsa-miR-548c-5p, hsa-miR-548d-3p, hsa-miR-548d-5p, hsa-miR-548e-3p, hsa-miR-548e-5p, hsa-miR-548f-3p, hsa-miR-548f-5p, hsa-miR-548g-5p, hsa-miR-548h-3p,
hsa-miR-548h-5p, hsa-miR-548i, hsa-miR-548j-3p, hsa-miR-548j-5p, hsa-miR-548n, hsa-miR-548o-5p, hsa-miR-548p, hsa-miR-548q, hsa-miR-548s, hsa-miR-548t-3p, hsa-miR-548t-5p, hsa-miR-548u, hsa-miR-548v, hsa-miR-548w, hsa-miR-548x-3p, hsa-miR-548x-5p, hsa-miR-548y, hsa-miR-548z, hsa-miR-549a-3p, hsa-miR-551b-5p, hsa-miR-552-3p, hsa-miR-557, hsa-miR-5571-5p, hsa-miR-5572, hsa-miR-5579-5p,
hsa-miR-558, hsa-miR-5582-5p, hsa-miR-5584-3p, hsa-miR-5585-5p, hsa-miR-5586-3p, hsa-miR-5586-5p, hsa-miR-5587-3p, hsa-miR-5589-3p, hsa-miR-5589-5p, hsa-miR-559, hsa-miR-561-5p, hsa-miR-562, hsa-miR-567, hsa-miR-5681a, hsa-miR-5683, hsa-miR-5684, hsa-miR-5688, hsa-miR-5691, hsa-miR-5692a, hsa-miR-5693, hsa-miR-5695, hsa-miR-5696, hsa-miR-5697, hsa-miR-5698, hsa-miR-5699-3p,
hsa-miR-570-3p, hsa-miR-5702, hsa-miR-5706, hsa-miR-571, hsa-miR-573, hsa-miR-574-5p, hsa-miR-575, hsa-miR-576-5p, hsa-miR-577, hsa-miR-578, hsa-miR-5787, hsa-miR-579-3p, hsa-miR-580-5p, hsa-miR-581, hsa-miR-582-5p, hsa-miR-583, hsa-miR-584-3p, hsa-miR-584-5p, hsa-miR-585-3p, hsa-miR-587, hsa-miR-588, hsa-miR-589-3p, hsa-miR-590-3p, hsa-miR-592, hsa-miR-593-3p,
hsa-miR-595, hsa-miR-597-5p, hsa-miR-599, hsa-miR-600, hsa-miR-603, hsa-miR-605-3p, hsa-miR-605-5p, hsa-miR-6068, hsa-miR-607, hsa-miR-6072, hsa-miR-6074, hsa-miR-6077, hsa-miR-6078, hsa-miR-6079, hsa-miR-608, hsa-miR-6081, hsa-miR-6084, hsa-miR-6085, hsa-miR-6086, hsa-miR-6088, hsa-miR-610, hsa-miR-612, hsa-miR-6124, hsa-miR-6126, hsa-miR-6127,
hsa-miR-6129, hsa-miR-6130, hsa-miR-6132, hsa-miR-6133, hsa-miR-6134, hsa-miR-615-3p, hsa-miR-615-5p, hsa-miR-616-5p, hsa-miR-619-5p, hsa-miR-623, hsa-miR-624-5p, hsa-miR-625-3p, hsa-miR-625-5p, hsa-miR-626, hsa-miR-627-3p, hsa-miR-629-3p, hsa-miR-630, hsa-miR-634, hsa-miR-635, hsa-miR-637, hsa-miR-638, hsa-miR-640, hsa-miR-642a-3p, hsa-miR-642a-5p, hsa-miR-642b-3p,
hsa-miR-646, hsa-miR-648, hsa-miR-6499-3p, hsa-miR-650, hsa-miR-6500-3p, hsa-miR-6501-3p, hsa-miR-6504-3p, hsa-miR-6506-5p, hsa-miR-6507-5p, hsa-miR-651-3p, hsa-miR-6510-5p, hsa-miR-6511a-3p, hsa-miR-6511a-5p, hsa-miR-6511b-3p, hsa-miR-6512-3p, hsa-miR-6513-5p, hsa-miR-6514-3p, hsa-miR-6515-3p, hsa-miR-6515-5p, hsa-miR-6516-3p, hsa-miR-6516-5p, hsa-miR-652-3p, hsa-miR-653-5p, hsa-miR-654-5p, hsa-miR-656-3p,
hsa-miR-658, hsa-miR-659-5p, hsa-miR-660-3p, hsa-miR-661, hsa-miR-663a, hsa-miR-663b, hsa-miR-664b-3p, hsa-miR-665, hsa-miR-668-3p, hsa-miR-670-3p, hsa-miR-670-5p, hsa-miR-6715b-5p, hsa-miR-6717-5p, hsa-miR-6720-5p, hsa-miR-6721-5p, hsa-miR-6722-3p, hsa-miR-6726-3p, hsa-miR-6727-3p, hsa-miR-6727-5p, hsa-miR-6728-3p, hsa-miR-6730-3p, hsa-miR-6730-5p, hsa-miR-6731-5p, hsa-miR-6732-3p, hsa-miR-6732-5p,
hsa-miR-6733-3p, hsa-miR-6733-5p, hsa-miR-6734-3p, hsa-miR-6735-5p, hsa-miR-6736-3p, hsa-miR-6736-5p, hsa-miR-6737-5p, hsa-miR-6738-3p, hsa-miR-6738-5p, hsa-miR-6739-3p, hsa-miR-6739-5p, hsa-miR-6740-5p, hsa-miR-6741-3p, hsa-miR-6742-3p, hsa-miR-6742-5p, hsa-miR-6743-5p, hsa-miR-6744-3p, hsa-miR-6745, hsa-miR-6746-5p, hsa-miR-6747-3p, hsa-miR-6747-5p, hsa-miR-6748-3p, hsa-miR-6748-5p, hsa-miR-6749-3p, hsa-miR-675-3p,
hsa-miR-675-5p, hsa-miR-6750-5p, hsa-miR-6751-5p, hsa-miR-6752-5p, hsa-miR-6753-5p, hsa-miR-6754-3p, hsa-miR-6754-5p, hsa-miR-6756-3p, hsa-miR-6756-5p, hsa-miR-6757-3p, hsa-miR-6758-5p, hsa-miR-6759-3p, hsa-miR-6760-3p, hsa-miR-6760-5p, hsa-miR-6761-5p, hsa-miR-6762-3p, hsa-miR-6763-3p, hsa-miR-6763-5p, hsa-miR-6764-3p, hsa-miR-6764-5p, hsa-miR-6765-5p, hsa-miR-6766-5p, hsa-miR-6767-3p, hsa-miR-6768-3p, hsa-miR-6768-5p,
hsa-miR-6769a-5p, hsa-miR-6769b-3p, hsa-miR-6769b-5p, hsa-miR-6770-3p, hsa-miR-6770-5p, hsa-miR-6771-3p, hsa-miR-6771-5p, hsa-miR-6774-5p, hsa-miR-6775-5p, hsa-miR-6776-5p, hsa-miR-6777-5p, hsa-miR-6778-3p, hsa-miR-6779-5p, hsa-miR-6780a-3p, hsa-miR-6780a-5p, hsa-miR-6782-5p, hsa-miR-6783-3p, hsa-miR-6783-5p, hsa-miR-6784-3p, hsa-miR-6784-5p, hsa-miR-6785-5p, hsa-miR-6786-5p, hsa-miR-6787-3p, hsa-miR-6788-5p, hsa-miR-6789-5p,
hsa-miR-6790-3p, hsa-miR-6791-3p, hsa-miR-6791-5p, hsa-miR-6792-3p, hsa-miR-6792-5p, hsa-miR-6793-3p, hsa-miR-6794-3p, hsa-miR-6794-5p, hsa-miR-6795-3p, hsa-miR-6795-5p, hsa-miR-6796-3p, hsa-miR-6797-5p, hsa-miR-6798-5p, hsa-miR-6799-5p, hsa-miR-6802-3p, hsa-miR-6803-5p, hsa-miR-6804-5p, hsa-miR-6805-3p, hsa-miR-6806-3p, hsa-miR-6806-5p, hsa-miR-6807-5p, hsa-miR-6808-5p, hsa-miR-6809-3p, hsa-miR-6809-5p, hsa-miR-6810-5p,
hsa-miR-6811-3p, hsa-miR-6812-5p, hsa-miR-6813-5p, hsa-miR-6817-3p, hsa-miR-6818-5p, hsa-miR-6819-5p, hsa-miR-6821-3p, hsa-miR-6822-5p, hsa-miR-6824-3p, hsa-miR-6825-5p, hsa-miR-6826-3p, hsa-miR-6826-5p, hsa-miR-6829-3p, hsa-miR-6830-3p, hsa-miR-6830-5p, hsa-miR-6831-5p, hsa-miR-6832-3p, hsa-miR-6832-5p, hsa-miR-6833-3p, hsa-miR-6834-5p, hsa-miR-6836-5p, hsa-miR-6838-5p, hsa-miR-6839-5p, hsa-miR-6840-3p, hsa-miR-6841-3p,
hsa-miR-6842-5p, hsa-miR-6843-3p, hsa-miR-6844, hsa-miR-6845-3p, hsa-miR-6846-3p, hsa-miR-6847-3p, hsa-miR-6847-5p, hsa-miR-6848-3p, hsa-miR-6851-5p, hsa-miR-6852-5p, hsa-miR-6853-3p, hsa-miR-6855-5p, hsa-miR-6856-3p, hsa-miR-6856-5p, hsa-miR-6858-3p, hsa-miR-6859-3p, hsa-miR-6859-5p, hsa-miR-6860, hsa-miR-6861-3p, hsa-miR-6861-5p, hsa-miR-6862-3p, hsa-miR-6864-5p, hsa-miR-6867-5p, hsa-miR-6868-3p, hsa-miR-6870-3p,
hsa-miR-6870-5p, hsa-miR-6873-3p, hsa-miR-6873-5p, hsa-miR-6875-3p, hsa-miR-6875-5p, hsa-miR-6876-3p, hsa-miR-6876-5p, hsa-miR-6878-3p, hsa-miR-6879-5p, hsa-miR-6880-5p, hsa-miR-6881-3p, hsa-miR-6881-5p, hsa-miR-6882-5p, hsa-miR-6883-5p, hsa-miR-6884-3p, hsa-miR-6884-5p, hsa-miR-6885-3p, hsa-miR-6885-5p, hsa-miR-6887-3p, hsa-miR-6887-5p, hsa-miR-6888-3p, hsa-miR-6889-5p, hsa-miR-6890-3p, hsa-miR-6890-5p, hsa-miR-6891-3p,
hsa-miR-6891-5p, hsa-miR-6892-3p, hsa-miR-6892-5p, hsa-miR-6893-3p, hsa-miR-6893-5p, hsa-miR-6894-5p, hsa-miR-6895-3p, hsa-miR-6895-5p, hsa-miR-7-1-3p, hsa-miR-7-2-3p, hsa-miR-7-5p, hsa-miR-708-3p, hsa-miR-708-5p, hsa-miR-7106-3p, hsa-miR-7106-5p, hsa-miR-7108-3p, hsa-miR-7109-3p, hsa-miR-7109-5p, hsa-miR-7110-3p, hsa-miR-7110-5p, hsa-miR-7111-3p, hsa-miR-7111-5p, hsa-miR-7151-5p, hsa-miR-7152-3p, hsa-miR-7152-5p,
hsa-miR-7155-5p, hsa-miR-7156-5p, hsa-miR-7157-5p, hsa-miR-7158-5p, hsa-miR-7159-5p, hsa-miR-7160-5p, hsa-miR-7161-3p, hsa-miR-7161-5p, hsa-miR-7162-5p, hsa-miR-744-5p, hsa-miR-759, hsa-miR-760, hsa-miR-761, hsa-miR-762, hsa-miR-764, hsa-miR-765, hsa-miR-766-3p, hsa-miR-766-5p, hsa-miR-769-3p, hsa-miR-769-5p, hsa-miR-7703, hsa-miR-7705, hsa-miR-7843-3p, hsa-miR-7843-5p, hsa-miR-7845-5p,
hsa-miR-7847-3p, hsa-miR-7851-3p, hsa-miR-7854-3p, hsa-miR-7855-5p, hsa-miR-7856-5p, hsa-miR-7977, hsa-miR-7978, hsa-miR-8052, hsa-miR-8053, hsa-miR-8059, hsa-miR-8060, hsa-miR-8063, hsa-miR-8064, hsa-miR-8065, hsa-miR-8070, hsa-miR-8071, hsa-miR-8077, hsa-miR-8079, hsa-miR-8080, hsa-miR-8082, hsa-miR-8083, hsa-miR-8084, hsa-miR-8085, hsa-miR-8087, hsa-miR-8089,
hsa-miR-8485, hsa-miR-873-5p, hsa-miR-876-3p, hsa-miR-877-3p, hsa-miR-877-5p, hsa-miR-885-3p, hsa-miR-885-5p, hsa-miR-887-5p, hsa-miR-888-3p, hsa-miR-890, hsa-miR-891a-3p, hsa-miR-891b, hsa-miR-892c-5p, hsa-miR-9-3p, hsa-miR-9-5p, hsa-miR-921, hsa-miR-922, hsa-miR-92a-3p, hsa-miR-92b-3p, hsa-miR-93-5p, hsa-miR-935, hsa-miR-936, hsa-miR-937-3p, hsa-miR-939-3p, hsa-miR-939-5p,
hsa-miR-940, hsa-miR-942-5p, hsa-miR-95-5p, hsa-miR-96-5p, hsa-miR-98-5p, hsa-miR-99a-5p, hsa-miR-99b-5p
